Organism: Mus musculus
Source: CellMarker 2.0
Tissue: Brain
Condition: normal

Marker genes (3):
- Cd38 (CD38 antigen): experiment (PMID 32221280)
- Cd44 (CD44 antigen): experiment (PMID 32221280)
- Cd59a (CD59a antigen): experiment (PMID 32221280)

Cell type: Hematopoietic progenitor cell, Brain
Cell Ontology: CL:0002031
Papers: Human iPSC-derived mature microglia retain their identity and functionally integrate in the chimeric mouse brain. Nature communications 2020 (PMID 32221280)
